Organism: Homo sapiens
Source: Enrichr library GTEx Tissues V8 2023
Set type: genes expressed above or below average in a tissue or tissue sample
Resource: https://gtexportal.org/home/

Up-regulated or higher (100):
CTSK, C1QTNF5, ADRA1D, HOXD13, CGNL1, TRHDE, SH3PXD2A, NFATC4, SP5, EDNRA, GPNMB, NXNL2, TYW1, MATN1, SFRP1, STRA6, ADAMTSL5, ELFN1, LRFN5, DEFB106A, OR5L1, ZNF516, IGFBP5, PLPP3, CACNA1G,
MASP1, MFAP2, HOXA10, HOXA11, MITF, REM1, CHD3, ZBTB12, MSX1, PRSS12, PMEL, IL17RB, MATN2, TCF12, ADGRA2, PBX1, ADRA2A, CXCL12, PGR, COL16A1, SPON2, IGDCC4, ALDH1A2, HOXA13, FBLN1,
SMPDL3A, SPEF2, COL5A1, GUCY2F, OSR2, TTLL3, RSPO1, LRRC17, PMEPA1, MAS1, ADAM33, EMX2, SLC18A2, DDAH2, CDKL1, SMO, MDK, SNCAIP, SULF2, KLHL13, GUCY1A2, COL27A1, OR8H1, FOXL2NB, F10,
CNPY4, ISLR, PRLR, SH3PXD2B, COLEC12, JAZF1, NBL1, OLFML2A, NR2F1, ESR1, PHF21B, AR, ISOC1, OR5B3, PAMR1, CYP27C1, ADAMTS19, SFRP4, HOXD12, LRP6, GDF7, MEIS1, PTPRU, CPXM1, TMEM200B

Gene set: Cervix - Ectocervix Female 40-49
